Organism: Homo sapiens
Source: DSigDB
Evidence: kinase inhibitor profiling, Roche panel

Targets (1):
- CLK4 (CDC like kinase 4): Ki 10.0 nM

Compound: Kinome_865
